GO term: basic amino acid transmembrane export from vacuole
Species: Dictyostelium discoideum
Database: Gene Ontology annotations
Description: The directed movement of basic amino acids out of the vacuole, across the vacuolar membrane.
Identifier: GO:0034488
Parent terms: is a amino acid transmembrane export from vacuole; is a vacuolar amino acid transmembrane transport; is a basic amino acid transmembrane transport
Aspect: biological process
Evidence codes: IBA biological aspect of ancestor

Genes annotated directly (3):
- DDB_G0275297 (hypothetical protein): involved in, IBA
- DDB_G0276259 (hypothetical protein): involved in, IBA
- DDB_G0291107 (hypothetical protein): involved in, IBA
